GO term: positive regulation of endothelial cell chemotaxis
Species: Gallus gallus
Database: Gene Ontology annotations
Description: Any process that activates or increases the frequency, rate or extent of endothelial cell chemotaxis.
Identifier: GO:2001028
Parent terms: is a positive regulation of endothelial cell migration; is a positive regulation of chemotaxis; is a regulation of endothelial cell chemotaxis
Regulates: positively regulates endothelial cell chemotaxis
Child terms with annotated genes: positive regulation of endothelial cell chemotaxis to fibroblast growth factor (1)
Aspect: biological process
Evidence codes: IEA electronic annotation

Genes annotated directly: involved in, IEA (7):
- FGFR1 (fibroblast growth factor receptor 1)
- HSPB1 (heat shock protein family B (small) member 1)
- KDR (kinase insert domain receptor)
- LGMN (legumain)
- P2RX4 (purinergic receptor P2X 4)
- PRKD1 (protein kinase D1)
- SMOC2 (SPARC related modular calcium binding 2)

Further genes annotated to more specific terms (1):
FGF16
